Gene list: LMO7DN-IT1
Species: Homo sapiens
Database: Enrichr library lncHUB lncRNA Co-Expression
Set type: genes whose expression correlates most with the named gene across public RNA-seq samples
Resource: https://amp.pharm.mssm.edu/lnchub/

Genes (100):
ABCA8, ABCA9, ABI3BP, ACVRL1, ADAMTS5, ADGRD1, BIN1, BMP1, C1QA, C1QB, C1QTNF2, CCDC198, CD209, CD248, CDK4, CFD, CLEC3B, CMTM3, COL6A6, CPXM1, CREB5, CTDSP2, CTSC, DCN, DENND2A,
DYNC2LI1, EBF1, EBF2, EBF3, ELN, EMILIN2, EMP3, EXOSC7, FBLN2, FBN1, FCGRT, FGF16, FHL1, FLRT3, FOLR2, FSTL1, GALNT11, GLIS2, GPIHBP1, GRK5, GSN, HIC1, HSPA12B, HTRA3, IGDCC4,
ISLR, JDP2, KCNT2, KCTD12, LAMA2, LAMA4, LPAR1, LRP1, LRRC17, LYG1, LYVE1, MAP1LC3C, MAPK7, MARCO, MEDAG, METRNL, MFAP4, MFAP5, MRC2, MS4A4A, NCR2, OR10P1, OR6C68, OS9, PALM,
PI16, PJVK, PLAC9, PMP22, RAB3IL1, RBP7, RECK, RNASE1, S1PR2, SCARA5, SGCG, SIGLEC1, SMG6, SRPX, TCF21, TMEM43, TNFSF12, TNFSF12-TNFSF13, TNFSF13, TNXB, TPK1, TRIOBP, TSPAN31, TWIST2, VEGFD
